microRNA set: RP11-1J11.1
Species: Homo sapiens
Database: miEAA, NPInter precursor

microRNAs (2):
- hsa-mir-181c
- hsa-mir-181d
